# cellular pigment accumulation

Organism: Danio rerio
Source: FishEnrichr library Phenotype GeneRIF Predicted zscore
Set type: genes predicted for the term from their co-expression with genes already linked to it

Genes (59):
aldh1a2, appb, asic2, atp1b3a, atp6ap2, atp6v1aa, avpr1ab, cavin1b, cdo1, cdon, clstn1, cxcl12b, cyp26b1, diras1a, fez1, fgf1a, fgf24, fosab, gadd45ba, hmx1, hsp70.3, igf2b, jam2b, kank2, kcnip3b,
kctd12.1, kidins220b, kirrel1a, lmx1bb, lpar1, lurap1, mapk8b, mmp2, msi2b, nanos1, ndr2, npas4a, npas4l, npr2, nr4a3, nsfa, olfm1a, olfm1b, pthlha, ptk2ab, rac3b, rxfp1, sfrp1a, sfrp5, slit3,
vat1, vclb, wars2, wnt2, wnt3, zbtb33, zic1, zic2a, zic3
